GO term: positive regulation of extrinsic apoptotic signaling pathway in absence of ligand
Species: Sus scrofa
Database: Gene Ontology annotations
Description: Any process that activates or increases the frequency, rate or extent of extrinsic apoptotic signaling pathway in absence of ligand.
Identifier: GO:2001241
Synonyms: positive regulation of extrinsic apoptotic signalling pathway in absence of ligand
Parent terms: is a positive regulation of extrinsic apoptotic signaling pathway; is a regulation of extrinsic apoptotic signaling pathway in absence of ligand
Regulates: positively regulates extrinsic apoptotic signaling pathway in absence of ligand
Aspect: biological process
Evidence codes: IEA electronic annotation; ISS sequence or structural similarity

Genes annotated directly (2):
- HTRA2 (HtrA serine peptidase 2): involved in, IEA
- INHBA (inhibin subunit beta A): involved in, ISS; IEA
